# regulation of type B pancreatic cell development

Organism: Macaca mulatta
Source: Gene Ontology annotations
Aspect: biological process
Evidence codes: IEA electronic annotation

Any process that modulates the frequency, rate or extent of pancreatic B cell development.

Genes annotated directly (2):
- CLOCK (clock circadian regulator): involved in, IEA
- RHEB (Ras homolog, mTORC1 binding): involved in, IEA

Further genes annotated to more specific terms (4):
GSK3A GSK3B ERF RFX3

Identifier: GO:2000074
Synonyms: regulation of pancreatic B cell development; regulation of pancreatic beta cell development
Parent terms: is a regulation of cell development
Regulates: regulates type B pancreatic cell development
Child terms with annotated genes: negative regulation of type B pancreatic cell development (3); positive regulation of type B pancreatic cell development (1)
